Organism: Homo sapiens
Source: miEAA, miRTarBase mature

microRNAs (11):
- hsa-miR-1180-5p
- hsa-miR-3163
- hsa-miR-3662
- hsa-miR-4750-3p
- hsa-miR-4753-3p
- hsa-miR-590-5p
- hsa-miR-664a-3p
- hsa-miR-6809-3p
- hsa-miR-6832-3p
- hsa-miR-7114-3p
- hsa-miR-7848-3p

microRNA set: WEE2
